Organism: Homo sapiens
Source: Harmonizome dataset Tabula Sapiens Gene-Cell Associations
Set type: cell type
Association: gene-cell type associations by differential expression of gene across cell types
Measurement: gene expression by RNA-seq

Genes (100):
TFF2, KCNE2, LIPF, MUC6, GOLM1, DCHS2, A4GNT, CCKAR, FUT9, LYZ, PGC, SLC9A4, CNTD1, ONECUT3, AGR2, SMIM33, GLP1R, CGREF1, GALNT12, TFF3, FMOD, ONECUT2, CREB3L4, UNC5A, SPDEF,
ENTPD8, GCNT1, TRIM46, TMED6, SCG5, ERN2, CHRNA5, NKX6-3, CLDN2, GALNT3, MUC1, NKX6-2, CYSTM1, CPNE7, GALNT6, ANXA10, PTPRN2, FAM3B, RAMP1, GMDS, NUCB2, VWA2, KDELR3, TTN, PRPS2,
GFPT1, GABRB3, TPM1, AK4, FMO5, KAZALD1, PEBP4, TEX14, ITPKC, NREP, ZG16B, MYRF, MYOM1, ZBTB10, CACNA2D2, NRL, FOXA3, EHHADH, LAMP3, KHK, FXYD2, ASB2, EEF1A2, TMEM38A, TESC,
CUBN, MMP15, DNAJC10, SLC4A4, SLC29A4, CSTB, KLK1, VSIG2, SLC8A1, DOK4, RAB11FIP3, CYP2E1, CXCL3, GATM, TNNT2, PBLD, PYGM, CRYZ, GSTM3, PDIA2, ANXA4, SLC25A4, BAMBI, APOA1, SFTPD

Set: Small_Intestine-duodenum glandular cell
duodenum glandular cell from small intestine associated with CL_1001589 (Tabula Sapiens)
